Phenotype: resistance to chemicals: decreased (sodium hydroxide)
Species: Saccharomyces cerevisiae S288C
Database: Saccharomyces Genome Database phenotype annotations
Parent terms: is a resistance to chemicals: decreased

Genes whose perturbation gives this phenotype (13):
- MIG2 (Mig2p): null, heterozygous diploid, systematic mutation set PMID:24360837
- CHS3 (chitin synthase CHS3): null, homozygous diploid, systematic mutation set PMID:24360837
- AIM26 (Aim26p): null, homozygous diploid, systematic mutation set PMID:24360837
- STL1 (glucose-inactivated glycerol proton symporter STL1): null, heterozygous diploid, systematic mutation set PMID:24360837
- PHO84 (phosphate transporter PHO84): null, homozygous diploid, systematic mutation set PMID:24360837
- YBL062W: null, homozygous diploid, systematic mutation set PMID:24360837
- SKT5 (Skt5p): null, homozygous diploid, systematic mutation set PMID:24360837
- PHO4 (phosphate-sensing transcription factor PHO4): null, homozygous diploid, systematic mutation set PMID:24360837
- CHS7 (Chs7p): null, homozygous diploid, systematic mutation set PMID:24360837
- SSD1 (mRNA-binding translational repressor SSD1): null, heterozygous diploid, systematic mutation set PMID:24360837
- CHS6 (Chs6p): null, homozygous diploid, systematic mutation set PMID:24360837
- PPZ2 (salt homeostasis regulator): null, heterozygous diploid, systematic mutation set PMID:24360837
- TPO1 (polyamine transporter TPO1): null, heterozygous diploid, systematic mutation set PMID:24360837
